# acetoacetyl-CoA reductase activity

Organism: Mus musculus
Source: Gene Ontology annotations
Aspect: molecular function
Evidence codes: IEA electronic annotation; ISO sequence orthology

Catalysis of the reaction: (R)-3-hydroxyacyl-CoA + NADP+ = 3-oxoacyl-CoA + NADPH + H+.

Genes annotated directly (2):
- Hsd17b12 (hydroxysteroid (17-beta) dehydrogenase 12): enables, IEA
- Hsd17b10 (hydroxysteroid (17-beta) dehydrogenase 10): enables, ISO

Identifier: GO:0018454
Parent terms: is a oxidoreductase activity, acting on the CH-OH group of donors, NAD or NADP as acceptor
